# enoyl-[acyl-carrier-protein] reductase (NADH) activity

Organism: Candida parapsilosis CDC317
Source: Gene Ontology annotations
Aspect: molecular function
Evidence codes: IEA electronic annotation

Catalysis of the reaction: a 2,3-saturated acyl-[ACP] + NAD+ = a (2E)-enoyl-[ACP] + H+ + NADH.

Genes annotated directly (1):
- FAS1 (tetrafunctional fatty acid synthase subunit): enables, IEA

Identifier: GO:0004318
Parent terms: is a enoyl-[acyl-carrier-protein] reductase [NAD(P)H] activity
